# protein serine/threonine phosphatase activity

Organism: Nakaseomyces glabratus CBS 138
Source: Gene Ontology annotations
Aspect: molecular function
Evidence codes: IEA electronic annotation

Catalysis of the reaction: protein serine phosphate + H2O = protein serine + phosphate, and protein threonine phosphate + H2O = protein threonine + phosphate.

Genes annotated directly: enables, IEA (4):
CAGL0C04499g, CAGL0C01507g, CAGL0F03223g, CAGL0D01320g

Further genes annotated to more specific terms (3):
- CNA1
- CAGL0A04301g
- CAGL0M02959g

Identifier: GO:0004722
Synonyms: serine/threonine specific protein phosphatase activity
Parent terms: is a phosphoprotein phosphatase activity
Child terms with annotated genes: calcium-dependent protein serine/threonine phosphatase activity (1); RNA polymerase II CTD heptapeptide repeat phosphatase activity (1); MAP kinase serine/threonine phosphatase activity (2)
